# positive regulation of G0 to G1 transition

Organism: Macaca mulatta
Source: Gene Ontology annotations
Aspect: biological process
Evidence codes: IEA electronic annotation

A cell cycle process that activates or increases the rate or extent of the transition from the G0 quiescent state to the G1 phase.

Genes annotated directly: involved in, IEA (4):
RHNO1, SOX15, RRM1, RRM2B

Identifier: GO:0070318
Parent terms: is a regulation of G0 to G1 transition; is a positive regulation of cell cycle process
Regulates: positively regulates G0 to G1 transition
